bilateral renal agenesis
Homo sapiens, GenCC gene-disease validity submissions

Identifier: MONDO:0015986

Genes (6):
- RET (ret proto-oncogene): supportive (autosomal recessive, Orphanet) PMID:18252215
- ITGA8 (integrin subunit alpha 8): supportive (autosomal recessive, Orphanet) PMID:24439109
- WNT9B (Wnt family member 9B): supportive (autosomal recessive, Orphanet) PMID:34145744
- GFRA1 (GDNF family receptor alpha 1): supportive (autosomal recessive, Orphanet) PMID:34737117
- FGF20 (fibroblast growth factor 20): supportive (autosomal recessive, Orphanet) PMID:22698282
- GREB1L (GREB1 like retinoic acid receptor coactivator): supportive (autosomal recessive, Orphanet) PMID:29100090 PMID:29100091
